Gene set: COLO704-ovary
Species: Homo sapiens
Database: Enrichr library Achilles fitness
Set type: genes whose shRNA knockdown changes the fitness of a cancer cell line more than in other lines
Resource: http://www.broadinstitute.org/achilles

Fitness increased (78):
APPBP2, ARHGAP24, ARHGAP39, ARL9, ATF2, ATP6V1B2, BRD2, CACNA2D3, CARM1, CASP8, CD36, CHRNB2, CLEC4F, CNKSR2, COPE, CRYBB1, CSNK1G3, CTSC, DDIT4, DLG5, DNAJA3, DYNLL1, DYRK1B, EBAG9, ECH1,
EEF1A1, EGFL6, ERI1, FCGR1A, GTF2H2, GTF2H2B, GTF2H2C, GTF2H2C_2, KCNK4, LRP11, LZIC, MAP4K2, MAT2B, ME2, METTL14, MICAL2, MIF, MNAT1, MYH7, NDUFC2-KCTD14, NFRKB, NINJ2, NTRK3, NUMB, PACSIN1,
PDCD1, PLSCR2, PON2, POU4F3, PPTC7, RAB40B, RBBP6, RBKS, RNF168, RNF217, SEC23A, SKIL, SLC18A2, SLC25A12, SLC2A5, SLC30A8, SPINK4, SRGAP3, TFAP2A, TMED6, TUBB, UBC, USP18, WT1, ZNF138,
ZNF729, ZNF91, ZRANB1

Fitness decreased (170):
ABCB1, ABCB7, ADGRG6, ALAS1, ARF5, ARFGAP3, ARID1A, ATP5MF-PTCD1, ATP6V0A1, ATP6V1G2-DDX39B, B3GNT2, BORCS8-MEF2B, CBFA2T3, CBS, CCAR2, CCL19, CCL24, CCT5, CDK19, CHRFAM7A, CHRNA1, CIB4, CISH, CKAP5, COG2,
COX4I1, CPA6, CSE1L, CTR9, CWC22, CYP3A7, CYP3A7-CYP3A51P, DDX39B, DHX38, DLST, DNAJB4, DRD2, E4F1, EBNA1BP2, EIF2B3, EIF2B5, EIF4A3, EIF5A, EIF5AL1, ESRRA, FRAT1, GAK, GLRX2, GPN3, GPRC5C,
GREB1, GTF2A1L, HDAC1, HIPK1, HNRNPM, HOXA4, HSDL2, HSPA14, HSPA8, HSPD1, HYLS1, IK, INSM2, KAT8, KCNK10, KRT13, KRT28, LALBA, MAP3K8, MCM2, MED14, MED28, MEF2B, MRPL38, MTNR1B,
MXI1, MYL12B, NAA10, NAA15, NCBP2, NCLN, NDC1, NEFL, NSMCE1, NUB1, NUP107, NUP205, NUP54, NUTF2, OTUD7B, PABPN1, PARP10, PGLS, PHACTR1, PHB2, PIK3R1, PLPP4, PLS3, PLXNA3, PLXNA4,
POLR2B, POLR2C, POLR2K, POLRMT, POP5, PPARGC1B, PPIE, PRDM1, PRKAR1A, PRPF38A, PRPF6, PSMA4, PSMC4, PSMC5, PTBP3, PTRH2, RAB3A, RAN, RARS1, RHOT2, RNF24, RNPEP, RNPS1, RPAP1, RPP40,
SACS, SEC24D, SEM1, SLC10A4, SLC23A1, SLC35E2B, SLC5A9, SLC7A10, SMARCA4, SNRPA1, SNRPC, SNRPF, SON, SPR, SRSF2, SRSF3, SRSF7, STK17A, STRN4, SUMO2, SUZ12, SYT13, TAF11, TARDBP, TAS2R42,
TCF20, TOX2, TPO, TRIM48, TRIM49D2, TRIM53AP, TSC1, UBQLN4, URI1, USP10, USP5, USP9X, UTP4, WFDC5, YME1L1, ZC3H18, ZMYM1, ZNF234, ZNF500, ZNF773
